Organism: Mus musculus
Source: miEAA, TransmiR Tissues precursor

microRNAs (273):
mmu-mir-12196, mmu-mir-7081, mmu-mir-15a, mmu-mir-546, mmu-mir-7085, mmu-let-7a-2, mmu-mir-7687, mmu-mir-3103, mmu-mir-7030, mmu-mir-7004, mmu-mir-93, mmu-mir-29c, mmu-mir-6541, mmu-mir-343, mmu-mir-7026, mmu-mir-6417, mmu-mir-8106, mmu-mir-6924, mmu-mir-26b, mmu-mir-6930, mmu-mir-466k, mmu-mir-5620, mmu-mir-7052, mmu-mir-1956, mmu-mir-29b-2,
mmu-mir-7034, mmu-mir-5136, mmu-mir-375, mmu-mir-6400, mmu-mir-6946, mmu-mir-5113, mmu-mir-1905, mmu-mir-3109, mmu-mir-6989, mmu-mir-1948, mmu-mir-8093, mmu-mir-3473g, mmu-mir-7024, mmu-mir-339, mmu-mir-8115, mmu-mir-92b, mmu-mir-7011, mmu-mir-6926, mmu-mir-694, mmu-mir-6352, mmu-mir-6922, mmu-mir-103-1, mmu-mir-3569, mmu-let-7b, mmu-mir-126a,
mmu-mir-7064, mmu-mir-6391, mmu-mir-6939, mmu-mir-497a, mmu-mir-27b, mmu-mir-6984, mmu-mir-6921, mmu-mir-1192, mmu-mir-23b, mmu-mir-8102, mmu-mir-7075, mmu-mir-7688, mmu-mir-1893, mmu-mir-7068, mmu-mir-12185, mmu-mir-8112, mmu-mir-6968, mmu-mir-7674, mmu-mir-7670, mmu-mir-1958, mmu-mir-6997, mmu-mir-1b, mmu-mir-1291, mmu-mir-5103, mmu-mir-28a,
mmu-mir-6907, mmu-mir-6966, mmu-mir-142a, mmu-mir-7659, mmu-mir-1839, mmu-mir-6942, mmu-mir-7672, mmu-mir-7002, mmu-mir-12201, mmu-mir-664, mmu-mir-8092, mmu-mir-153, mmu-mir-6418, mmu-mir-6980, mmu-mir-719, mmu-mir-6975, mmu-mir-6967-2, mmu-mir-195a, mmu-mir-6967-1, mmu-mir-8108, mmu-mir-6349, mmu-let-7c-2, mmu-mir-6395, mmu-mir-320, mmu-mir-216c,
mmu-mir-7657, mmu-mir-7682, mmu-mir-12191, mmu-mir-7037, mmu-mir-1981, mmu-mir-7069, mmu-mir-6936, mmu-mir-6897, mmu-mir-190b, mmu-mir-3473e, mmu-mir-1894, mmu-mir-6948, mmu-mir-6905, mmu-mir-1966, mmu-mir-697, mmu-mir-7070, mmu-mir-6955, mmu-mir-6374, mmu-mir-5710, mmu-mir-7661, mmu-mir-3084-2, mmu-mir-466q, mmu-mir-1892, mmu-mir-1950, mmu-mir-701,
mmu-mir-5124a, mmu-mir-6998, mmu-mir-8116, mmu-mir-6516, mmu-mir-7658, mmu-mir-7013, mmu-mir-3960, mmu-mir-330, mmu-mir-3620, mmu-mir-7212, mmu-mir-1895, mmu-mir-7235, mmu-mir-3069, mmu-mir-7675, mmu-mir-7006, mmu-mir-101c, mmu-mir-7219, mmu-mir-423, mmu-mir-8118, mmu-mir-16-1, mmu-mir-24-1, mmu-mir-12202, mmu-mir-7005, mmu-mir-125b-1, mmu-mir-3066,
mmu-mir-8098, mmu-mir-1946b, mmu-mir-2861, mmu-mir-497b, mmu-mir-7087, mmu-mir-7021, mmu-mir-31, mmu-mir-3112, mmu-mir-3094, mmu-mir-6999, mmu-mir-8094, mmu-mir-101a, mmu-mir-6407, mmu-mir-7017, mmu-mir-1843b, mmu-mir-6919, mmu-mir-671, mmu-mir-7084, mmu-mir-12182, mmu-mir-1945, mmu-mir-7088, mmu-mir-7648, mmu-mir-7669, mmu-mir-6929, mmu-mir-6917,
mmu-mir-6931, mmu-mir-6965, mmu-mir-6899, mmu-mir-707, mmu-mir-186, mmu-mir-6387, mmu-mir-1964, mmu-mir-6913, mmu-mir-21a, mmu-mir-27a, mmu-mir-6927, mmu-mir-7028, mmu-mir-5619, mmu-mir-5627, mmu-mir-3091, mmu-mir-7677, mmu-mir-100, mmu-mir-8103, mmu-mir-8120, mmu-mir-7032, mmu-mir-1938, mmu-mir-3473f, mmu-mir-6539, mmu-mir-5104b, mmu-mir-6957,
mmu-mir-6928, mmu-mir-12199, mmu-mir-6715, mmu-mir-7679, mmu-mir-702, mmu-mir-193a, mmu-mir-7237, mmu-mir-6952, mmu-mir-6390, mmu-mir-6981, mmu-mir-5135, mmu-mir-6996, mmu-mir-6979, mmu-mir-1843a, mmu-mir-7115, mmu-mir-7042, mmu-mir-3082, mmu-mir-7662, mmu-mir-3084-1, mmu-mir-7663, mmu-mir-3089, mmu-mir-5123, mmu-mir-7227, mmu-mir-692-1, mmu-mir-7015,
mmu-mir-5134, mmu-mir-7240, mmu-mir-1967, mmu-mir-6236, mmu-mir-7019, mmu-mir-6540, mmu-mir-6898, mmu-mir-1668, mmu-mir-6970, mmu-mir-12180, mmu-mir-7027, mmu-mir-1970c, mmu-mir-6912, mmu-mir-1929, mmu-mir-6988, mmu-mir-6987, mmu-mir-25, mmu-mir-3965, mmu-mir-6992, mmu-mir-872, mmu-mir-345, mmu-mir-6971, mmu-mir-7051, mmu-mir-7650, mmu-mir-6367,
mmu-mir-7079, mmu-mir-877, mmu-mir-26a-2, mmu-mir-7065, mmu-mir-7668, mmu-mir-7647, mmu-mir-7057, mmu-mir-24-2, mmu-mir-23a, mmu-mir-693, mmu-mir-7008, mmu-mir-3075, mmu-mir-7036a, mmu-mir-6933, mmu-mir-3473d, mmu-mir-7231, mmu-mir-207, mmu-mir-1190, mmu-mir-106b, mmu-mir-12184, mmu-mir-5133, mmu-mir-326, mmu-mir-3064

microRNA set: Prostate
